Gene list: ZBTB33 (part 3 of 3)
Species: Homo sapiens
Database: Harmonizome dataset ENCODE Transcription Factor Targets
Description: zinc finger and BTB domain containing 33. This gene encodes a transcriptional regulator with bimodal DNA-binding specificity, which binds to methylated CGCG and also to the non-methylated consensus KAISO-binding site TCCTGCNA. The protein contains an N-terminal POZ/BTB domain and 3 C-terminal zinc finger motifs. It recruits the N-CoR repressor complex to promote histone deacetylation and the formation of repressive chromatin structures in target gene promoters. It may contribute to the repression of target genes of the Wnt signaling pathway, and may also activate transcription of a subset of target genes by the recruitment of catenin delta-2 (CTNND2). Its interaction with catenin delta-1 (CTNND1) inhibits binding to both methylated and non-methylated DNA. It also interacts directly with the nuclear import receptor Importin-α2 (also known as karyopherin alpha2 or RAG cohort 1), which may mediate nuclear import of this protein. Alternatively spliced transcript variants encoding the same protein have been identified.[provided by RefSeq, May 2010] (NCBI Entrez Gene Database, 10009)
Link: http://www.ncbi.nlm.nih.gov/gene/10009
Set type: transcription factor
Association: target gene-transcription factor associations by binding of transcription factor near transcription start site of gene
Measurement: transcription factor DNA-binding by ChIP-seq

Genes, continued:
RBPJ, RBSN, RC3H2, RCC1, RCC1L, RCCD1, RCE1, RCHY1, RCN1, RDH10, RECQL, RECQL4, RECQL5, RELA, RELCH, RELT, REPIN1, REPS1, RERE, RESF1, RETREG2, RETREG3, RETSAT, REV1, REV3L,
REX1BD, REXO1L1P, REXO1L2P, REXO2, REXO4, RFC1, RFC3, RFC4, RFC5, RFK, RFT1, RFTN1, RFX1, RFXANK, RGCC, RGL2, RGPD2, RGPD3, RGPD5, RGPD6, RGPD8, RGS5, RHBDD1, RHBDD3, RHCG,
RHEB, RHOA, RHOB, RHOBTB2, RHOBTB3, RHOC, RHOF, RHOT1, RHOT2, RHOU, RHPN2, RIBC1, RIBC2, RIC8B, RICTOR, RIDA, RIF1, RIGI, RILPL1, RIMBP3, RIMBP3B, RIMBP3C, RIMKLB, RIMOC1, RIN2,
RING1, RINT1, RIPK2, RITA1, RMC1, RMI1, RMND1, RMND5A, RMND5B, RMP64, RMRP, RNASE4, RNASEH1, RNASEH2C, RNASEK, RNASEK-C17orf49, RND1, RND2, RND3, RNF103, RNF103-CHMP3, RNF113A, RNF115, RNF121, RNF123,
RNF126, RNF13, RNF130, RNF135, RNF139, RNF144B, RNF149, RNF151, RNF166, RNF167, RNF169, RNF187, RNF19A, RNF207, RNF213, RNF216, RNF216P1, RNF25, RNF34, RNF44, RNF7, RNF8, RNFT2, RNH1, RNMT,
RNPC3, RNU11, RNU12, RNU4ATAC, RNU6ATAC, RO60, ROCK1P1, ROM1, ROMO1, ROR2, RPA2, RPAIN, RPF1, RPGR, RPGRIP1L, RPH3AL, RPIA, RPL10, RPL10A, RPL11, RPL12, RPL13, RPL13A, RPL13AP20, RPL13AP3,
RPL13AP5, RPL13AP6, RPL14, RPL15, RPL17, RPL17-C18orf32, RPL18, RPL18A, RPL19, RPL21, RPL21P28, RPL22, RPL22L1, RPL23, RPL23A, RPL23AP53, RPL23AP7, RPL23P8, RPL24, RPL26, RPL26L1, RPL27, RPL27A, RPL28, RPL29,
RPL3, RPL31, RPL32, RPL34, RPL35, RPL35A, RPL36, RPL36A, RPL36A-HNRNPH2, RPL36AL, RPL37, RPL37A, RPL38, RPL39L, RPL4, RPL41, RPL5, RPL6, RPL7, RPL7A, RPL7L1, RPL8, RPL9, RPLP0, RPLP0P2,
RPLP1, RPLP2, RPP14, RPP38, RPP38-DT, RPPH1, RPRD1A, RPRD1B, RPS10, RPS10-NUDT3, RPS10P7, RPS11, RPS12, RPS13, RPS14, RPS15, RPS15A, RPS16, RPS17, RPS19, RPS2, RPS20, RPS21, RPS23, RPS24,
RPS25, RPS26, RPS27, RPS27A, RPS27L, RPS28, RPS29, RPS3, RPS3A, RPS4X, RPS5, RPS6, RPS6KA1, RPS6KB1, RPS7, RPS8, RPS9, RPSA, RPSAP9, RPTOR, RPUSD3, RRAGA, RRAS, RRM1, RRM2,
RRN3, RRN3P1, RRN3P2, RRN3P3, RRP1, RRP15, RRP1B, RRP8, RRS1, RSAD1, RSBN1, RSF1, RSL1D1, RSL24D1, RSPH3, RSRC1, RSRC2, RSRP1, RTCA, RTCB, RTEL1, RTEL1-TNFRSF6B, RTF2, RTKN, RTL8B,
RTN2, RTN4, RTTN, RUBCN, RUMY1, RUMY2, RUMY4, RUSC1-AS1, RUSF1, RUVBL1, RUVBL2, RWDD1, RWDD3, RWDD4, S100A1, S100A10, S100A2, S100A3, S100A4, S100A6, S100PBP, S1PR4, SACK1E, SACK1G, SACM1L,
SAE1, SAFB, SAFB2, SAMD10, SAMD4A, SAMD4B, SAMD8, SAP18, SAP30BP, SAR1A, SAR1B, SARM1, SARNP, SARS2, SART1, SART3, SASS6, SAT1, SAV1, SAXO2, SBDS, SBDSP1, SC5D, SCAF1, SCAF11,
SCAF8, SCAMP1, SCAMP2, SCAMP3, SCAMP4, SCAMP5, SCAND1, SCAND2P, SCARNA13, SCARNA16, SCARNA2, SCARNA27, SCFD1, SCGB1C1, SCLT1, SCN1B, SCNM1, SCO1, SCO2, SCRIB, SCYL3, SDAD1, SDC4, SDCBP, SDCCAG8,
SDF2, SDF4, SDHAF1, SDHAF2, SDHAF3, SDHAP1, SDHAP2, SDHC, SDHD, SEC11A, SEC13, SEC14L1, SEC22C, SEC23B, SEC23IP, SEC24A, SEC24C, SEC31A, SEC61A1, SEC61B, SEC62, SEC63, SECISBP2, SECISBP2L, SEL1L,
SELENOH, SELENOI, SELENOT, SELPLG, SEMA3B, SEMA3C, SEMA4B, SEMA6A, SENP1, SENP3, SENP3-EIF4A1, SENP7, SEPHS2, SEPSECS, SEPTIN10, SEPTIN2, SEPTIN7, SEPTIN7P2, SEPTIN7P9, SERBP1, SERF2-C15ORF63, SERHL2, SERINC4, SERP1, SERPINB1,
SERPINC1, SERPINE1, SERTAD1, SERTAD2, SERTAD3, SESN2, SETD1A, SETD1B, SETD5, SETD6, SETD9, SETDB1, SETDB2, SEZ6L2, SF1, SF3A1, SF3A2, SF3A3, SF3B3, SF3B4, SF3B6, SFI1, SFN, SFPQ, SFR1,
SFSWAP, SFT2D1, SFT2D3, SFXN2, SFXN5, SGF29, SGMS1, SGPL1, SGSM2, SGSM3, SH2B1, SH3BGRL, SH3GL1, SH3GLB1, SH3KBP1, SH3TC1, SH3YL1, SHARPIN, SHC1, SHF, SHLD1, SHLD2, SHLD2P1, SHOC2, SHPK,
SHPRH, SIK1, SIN3A, SIPA1L3, SIRT1, SIRT2, SIRT4, SIRT5, SIRT6, SIX5, SKA2, SKA3, SKI, SKIC3, SKIC8, SKP2, SLBP, SLC12A2, SLC12A4, SLC13A3, SLC15A4, SLC16A1, SLC17A5, SLC1A5, SLC22A4,
SLC25A10, SLC25A11, SLC25A15, SLC25A19, SLC25A21, SLC25A25, SLC25A28, SLC25A3, SLC25A31, SLC25A32, SLC25A33, SLC25A35, SLC25A39, SLC25A4, SLC25A40, SLC25A44, SLC25A45, SLC25A51, SLC25A53, SLC25A6, SLC27A1, SLC27A4, SLC30A5, SLC30A6, SLC31A1,
SLC31A2, SLC33A1, SLC33A2, SLC35A2, SLC35A3, SLC35A4, SLC35A5, SLC35B1, SLC35B4, SLC35E1, SLC35E2A, SLC35E2B, SLC35E3, SLC35F5, SLC36A1, SLC37A3, SLC38A1, SLC38A10, SLC38A12, SLC38A2, SLC38A6, SLC38A7, SLC38A9, SLC39A10, SLC39A13,
SLC39A3, SLC39A4, SLC39A9, SLC3A1, SLC3A2, SLC41A1, SLC44A1, SLC45A4, SLC46A3, SLC49A4, SLC4A1AP, SLC4A2, SLC50A1, SLC51B, SLC52A1, SLC5A6, SLC66A1, SLC66A3, SLC67A1, SLC6A16, SLC6A6, SLC7A11, SLC7A5, SLC7A5P1, SLC7A5P2,
SLC7A6, SLC7A6OS, SLC9A1, SLC9A3-OT1, SLC9B2, SLC9D1, SLCO4A1, SLF1, SLF2, SLFNL1, SLIRP, SLK, SLMAP, SLTM, SLU7, SLX1A, SLX1A-SULT1A3, SLX1B, SLX1B-SULT1A4, SLX4IP, SLX9, SMA4, SMAD6, SMAP1, SMARCA1,
SMARCA5, SMARCAD1, SMARCAL1, SMARCC1, SMARCC2, SMARCD1, SMARCD2, SMARCD3, SMC1A, SMC1B, SMC3, SMC4, SMC5, SMC6, SMCR8, SMDT1, SMG1, SMG5, SMG6, SMG7, SMG7-AS1, SMG8, SMG9, SMIM12, SMIM14,
SMIM15, SMIM26, SMIM7, SMN1, SMN2, SMNDC1, SMO, SMU1, SMURF2, SMYD3, SMYD5, SNAP29, SNAP47, SNAPC2, SNAPC3, SNAPC5, SNAR-A10, SNAR-A11, SNAR-A12, SNAR-A13, SNAR-A14, SNAR-A3, SNAR-A4, SNAR-A5, SNAR-A6,
SNAR-A7, SNAR-A8, SNAR-A9, SNAR-B1, SNAR-B2, SNAR-C1, SNAR-C2, SNAR-C3, SNAR-C4, SNAR-C5, SNAR-D, SNAR-E, SNAR-F, SNAR-G1, SNAR-G2, SND1, SNF8, SNHG1, SNHG10, SNHG11, SNHG12, SNHG15, SNHG20, SNHG29, SNHG3,
SNHG32, SNHG5, SNHG6, SNHG7, SNHG8, SNHG9, SNIP1, SNORA10, SNORA13, SNORA14B, SNORA16A, SNORA17A, SNORA17B, SNORA21, SNORA24, SNORA25, SNORA31, SNORA32, SNORA3A, SNORA3B, SNORA44, SNORA48, SNORA50C, SNORA52, SNORA57,
SNORA6, SNORA61, SNORA62, SNORA64, SNORA65, SNORA66, SNORA67, SNORA68, SNORA69, SNORA70, SNORA71D, SNORA71E, SNORA75, SNORA78, SNORA7A, SNORA80B, SNORA84, SNORA9, SNORD10, SNORD101, SNORD104, SNORD105, SNORD110, SNORD12, SNORD12B,
SNORD12C, SNORD139, SNORD15A, SNORD15B, SNORD16, SNORD18A, SNORD18B, SNORD18C, SNORD1C, SNORD2, SNORD20, SNORD22, SNORD24, SNORD25, SNORD26, SNORD27, SNORD28, SNORD29, SNORD31, SNORD32A, SNORD33, SNORD34, SNORD35A, SNORD35B, SNORD36A,
SNORD36B, SNORD36C, SNORD37, SNORD38A, SNORD38B, SNORD42A, SNORD42B, SNORD43, SNORD44, SNORD45A, SNORD45C, SNORD46, SNORD47, SNORD48, SNORD49A, SNORD49B, SNORD4A, SNORD4B, SNORD50A, SNORD50B, SNORD54, SNORD55, SNORD57, SNORD58A, SNORD58B,
SNORD58C, SNORD59A, SNORD60, SNORD61, SNORD65, SNORD68, SNORD72, SNORD73A, SNORD74, SNORD75, SNORD76, SNORD77, SNORD80, SNORD81, SNORD82, SNORD83A, SNORD83B, SNORD95, SNORD96A, SNORD99, SNRNP200, SNRNP25, SNRNP27, SNRNP35, SNRNP70,
SNRPA, SNRPA1, SNRPB, SNRPB2, SNRPC, SNRPD1, SNRPD2, SNRPD3, SNRPE, SNRPF, SNRPG, SNUPN, SNX1, SNX10, SNX14, SNX15, SNX16, SNX17, SNX2, SNX21, SNX3, SNX5, SOCS2, SOCS4, SOCS5,
SOCS7, SOHLH2, SOS1, SOST, SOWAHC, SOX12, SOX18, SOX4, SP1, SP100, SP2, SP3, SP5, SPA17, SPAG16, SPAG7, SPAG8, SPAG9, SPANXD, SPAST, SPATA12, SPATA2, SPATA31G1, SPATA33, SPATC1L,
SPATS2, SPC25, SPCS2, SPDL1, SPDYE1, SPDYE2, SPDYE2B, SPDYE3, SPDYE5, SPDYE6, SPDYE7P, SPDYE8, SPEF1, SPG11, SPG21, SPHK2, SPINT2, SPNS1, SPOP, SPR, SPRED2, SPRING1, SPRTN, SPRY4, SPRYD4,
SPRYD7, SPSB2, SPSB3, SPTAN1, SPTBN4, SPTSSA, SPTY2D1, SRA1, SRCAP, SRD5A1, SREBF1, SREBF2, SREK1, SREK1IP1, SRF, SRFBP1, SRGAP1, SRGAP2B, SRI, SRP19, SRP54, SRP68, SRP9, SRR, SRRD,
SRRM1, SRRM2, SRRM3, SRRT, SRSF1, SRSF10, SRSF11, SRSF2, SRSF3, SRSF4, SRSF5, SRSF6, SRSF7, SRSF9, SRY, SSBP1, SSBP2, SSBP4, SSH2, SSH3, SSMEM1, SSNA1, SSR1, SSR2, SSR4,
SSR4P1, SSRP1, SSU72, ST20, ST20-AS1, ST20-MTHFS, ST3GAL1, ST3GAL2, ST3GAL3, ST6GALNAC2, ST8SIA4, STAG1, STAG3, STAG3L1, STAG3L2, STAG3L3, STAM, STAM2, STAR, STARD10, STARD4, STARD5, STARD7, STAT1, STAT2,
STAT3, STAT6, STAU2, STC2, STEAP1B, STEAP2, STIL, STK10, STK11, STK11IP, STK16, STK25, STK26, STK35, STK36, STK38L, STK40, STKLD1, STMP1, STN1, STOML1, STOML2, STPG1, STRA13, STRADA,
STRIP1, STRN, STT3A, STT3B, STUB1, STX10, STX16, STX16-NPEPL1, STX18, STX4, STX5, STX8, STXBP4, STYXL1, SUCLG1, SUCO, SUDS3, SUFU, SUGCT, SUGP1, SUGP2, SUGT1, SULT1A3, SULT1A4, SULT2B1,
SUMF1, SUMF2, SUMO1P1, SUMO2, SUPT16H, SUPT20H, SUPT4H1, SUPT5H, SUPT6H, SUPT7L, SUPV3L1, SURF4, SURF6, SUV39H1, SUV39H2, SVIP, SWT1, SYCE2, SYCP2L, SYMPK, SYNCRIP, SYNGR2, SYNGR4, SYNM, SYNRG,
SYP, SYS1, SYS1-DBNDD2, SYT5, SYT7, SYVN1, TAB2, TAB3, TACO1, TADA1, TADA3, TAF1, TAF10, TAF11, TAF12, TAF13, TAF15, TAF1B, TAF1C, TAF1D, TAF2, TAF3, TAF5, TAF5L, TAF7,
TAF9, TAGLN2, TAMM41, TANC1, TAOK1, TARBP2, TARDBP, TARS1, TARS2, TARS3, TAS1R1, TASL, TASOR, TASOR2, TATDN1, TATDN3, TAX1BP3, TBC1D10B, TBC1D12, TBC1D13, TBC1D15, TBC1D17, TBC1D19, TBC1D2, TBC1D22A,
TBC1D22B, TBC1D23, TBC1D3, TBC1D3B, TBC1D3C, TBC1D3F, TBC1D3H, TBC1D3P1-DHX40P1, TBC1D3P2, TBC1D5, TBC1D7, TBCB, TBCCD1, TBCD, TBCE, TBL1X, TBL1XR1, TBL3, TBP, TBPL1, TBX3, TCAF2, TCEA1, TCEANC2, TCERG1,
TCF12, TCF3, TCF7L2, TCHP, TCIM, TCOF1, TCP10L3, TCTA, TCTN1, TDG, TDP1, TDRD7, TDRKH, TEAD1, TECPR1, TEDC1, TEDC2, TEFM, TEKT4P2, TEN1, TEN1-CDK3, TENT4B, TENT5B, TEPSIN, TERC,
TERF2, TERF2IP, TEX10, TEX14, TEX22, TEX9, TFAP2C, TFAP4, TFB1M, TFB2M, TFDP1, TFG, TFIP11, TFPI2, TFPT, TFRC, TGDS, TGFB1, TGFB2, TGFBI, TGFBR2, TGFBR3, TGOLN2, TGS1, THADA,
THAP1, THAP10, THAP11, THAP12, THAP2, THAP4, THAP5, THAP6, THAP7, THAP7-AS1, THAP8, THAP9, THEM4, THEM6, THG1L, THNSL1, THOC1, THOC5, THOC6, THRAP3, THRB, THSD1P1, THUMPD1, THUMPD3, TIA1,
TIAL1, TIGD1, TIGD6, TIGD7, TIMCC, TIMM10, TIMM10B, TIMM13, TIMM17A, TIMM22, TIMM23, TIMM29, TIMM50, TIMM8B, TIMM9, TIMMDC1, TINCR, TINF2, TIPARP, TIPARP-AS1, TIPIN, TJAP1, TJP2, TKFC, TKT,
TLCD1, TLCD2, TLE1, TLE3, TLE4, TLE6, TLK2, TLN1, TLNRD1, TM2D1, TM2D2, TM2D3, TM4SF1, TM4SF4, TM7SF2, TM7SF3, TM9SF1, TM9SF4, TMA16, TMBIM4, TMBIM6, TMCO1, TMED1, TMED10, TMED2,
TMED5, TMED7, TMED7-TICAM2, TMED9, TMEM101, TMEM102, TMEM105, TMEM106B, TMEM106C, TMEM107, TMEM11, TMEM115, TMEM116, TMEM120B, TMEM126A, TMEM127, TMEM128, TMEM143, TMEM147, TMEM14B, TMEM14C, TMEM160, TMEM161A, TMEM161B, TMEM167B,
TMEM168, TMEM17, TMEM170A, TMEM179B, TMEM18, TMEM183A, TMEM183BP, TMEM185A, TMEM186, TMEM187, TMEM191A, TMEM191B, TMEM191C, TMEM198, TMEM198B, TMEM205, TMEM208, TMEM209, TMEM214, TMEM217, TMEM222, TMEM223, TMEM230, TMEM235, TMEM238,
TMEM242, TMEM245, TMEM248, TMEM25, TMEM250, TMEM255A, TMEM256, TMEM256-PLSCR3, TMEM258, TMEM259, TMEM267, TMEM38A, TMEM39A, TMEM39B, TMEM41A, TMEM41B, TMEM43, TMEM50A, TMEM50B, TMEM59, TMEM60, TMEM65, TMEM68, TMEM69, TMEM70,
TMEM79, TMEM80, TMEM87A, TMEM91, TMEM94, TMEM97, TMF1, TMPO, TMPRSS4, TMPRSS9, TMSB10, TMSB4X, TMT1B, TMTC3, TMUB2, TMX2, TMX2-CTNND1, TNFAIP1, TNFRSF12A, TNFRSF1A, TNFRSF6B, TNFRSF8, TNFSF14, TNFSF15, TNPO2,
TNPO3, TNRC18, TNS3, TNS4, TOB1, TOB2, TOE1, TOGARAM1, TOM1, TOM1L2, TOMM20, TOMM22, TOMM40, TOMM5, TOMM6, TOMM7, TOMM70, TONSL, TOP1MT, TOP2A, TOP3A, TOP3B, TOP6BL, TOPORS, TOR1A,
TOR1AIP1, TOR1AIP2, TOR2A, TOR4A, TOX4, TP53, TP53BP2, TP53I3, TP53INP1, TP53RK, TP53TG3, TP53TG3B, TP53TG3C, TPCN1, TPD52, TPD52L2, TPI1, TPI1P2, TPI1P3, TPK1, TPM2, TPR, TPRKB, TPRN, TPT1,
TPTE2P1, TPTE2P6, TPTEP1, TRA2A, TRA2B, TRAF2, TRAF3, TRAF3IP2-AS1, TRAF4, TRAF6, TRAF7, TRAM1, TRAP1, TRAPPC1, TRAPPC10, TRAPPC11, TRAPPC12, TRAPPC13, TRAPPC2, TRAPPC2B, TRAPPC2L, TRAPPC3, TRAPPC4, TRAPPC5, TRAPPC6B,
TRAPPC8, TRAPPC9, TRDMT1, TREML3P, TRIAP1, TRIB1, TRIB3, TRIM15, TRIM23, TRIM24, TRIM25, TRIM28, TRIM33, TRIM34, TRIM35, TRIM37, TRIM41, TRIM44, TRIM46, TRIM47, TRIM52, TRIM64, TRIM65, TRIM7, TRIM73,
TRIM74, TRIM8, TRIO, TRIP12, TRIP4, TRIP6, TRIR, TRMO, TRMT1, TRMT10C, TRMT11, TRMT112, TRMT13, TRMT1L, TRMT2A, TRMT5, TRMT6, TRMT61B, TRNAU1AP, TRNP1, TROAP, TRPC4AP, TRPS1, TRPV3, TRRAP,
TRUB1, TRUB2, TSACC, TSC1, TSC2, TSC22D1, TSC22D4, TSEN15, TSEN2, TSEN54, TSFM, TSGA10, TSKU, TSLIG1, TSLIG3A, TSN, TSNARE1, TSNAX, TSNAX-DISC1, TSPAN14, TSPAN15, TSPAN31, TSPAN4, TSPAN5, TSPOAP1,
TSPY1, TSPY2, TSPY3, TSPY4, TSPY8, TSPYL1, TSPYL2, TSPYL4, TSPYL5, TSPYL6, TSR1, TSR3, TSSC4, TSSK6, TSTD1, TSTD2, TTC1, TTC13, TTC14, TTC16, TTC17, TTC19, TTC23, TTC28, TTC3,
TTC31, TTC32, TTC33, TTC4, TTC41P, TTC5, TTC9C, TTI1, TTI2, TTLL11, TTLL12, TTLL4, TTPAL, TTTY20, TUBA1A, TUBA1B, TUBA1C, TUBB2A, TUBB3, TUBB4B, TUBD1, TUBG1, TUBGCP2, TUBGCP3, TUBGCP5,
TUBGCP6, TUFM, TULP2, TULP3, TUT1, TUT4, TUT7, TVP23B, TWF2, TWIST1, TWNK, TXLNA, TXLNG, TXN, TXNDC17, TXNDC5, TXNDC9, TXNL1, TXNL4A, TXNL4B, TXNRD1, TXNRD3, TYMS, TYMSOS, TYSND1,
TYW1, TYW1B, TYW2, TYW3, TYW5, U2AF1L4, U2AF2, U2SURP, UAP1, UAP1L1, UBA2, UBA52, UBAC1, UBALD1, UBAP2, UBAP2L, UBB, UBC, UBE2B, UBE2D2, UBE2D3, UBE2E2, UBE2F, UBE2F-SCLY, UBE2G1,
UBE2M, UBE2N, UBE2Q1, UBE2Q2P1, UBE2Q2P2, UBE2V1, UBE2Z, UBE3A, UBE3B, UBE3C, UBL3, UBL5, UBLCP1, UBOX5, UBP1, UBQLN4, UBR3, UBTF, UBXN1, UBXN4, UBXN6, UCA1, UCHL5, UCK1, UCKL1,
UEVLD, UFC1, UFL1, UFSP1, UGCG, UGDH, UGGT1, UGP2, UGT2B11, UGT2B28, UGT2B4, UGT2B7, UHRF2, UIMC1, ULBP1, ULBP3, ULK2, ULK3, ULK4, ULK4P1, ULK4P2, ULK4P3, UNC13D, UNC45A, UNC50,
UNC5B, UNC93B1, UNK, UPF2, UPF3A, UPF3B, UPK3BL1, UPP1, UQCC1, UQCC3, UQCC5, UQCC6, UQCR10, UQCRC2, UQCRHL, UQCRQ, URB2, UROD, USF1, USP1, USP15, USP20, USP21, USP22, USP24,
USP28, USP3, USP30, USP32, USP32P1, USP32P2, USP36, USP37, USP39, USP4, USP40, USP42, USP47, USP48, USP5, USP53, USP9X, USPL1, UTP11, UTP14A, UTP15, UTP18, UTP23, UTP25, UTP3,
UTP6, UTS2B, UXT, VAC14, VANGL1, VANGL2, VASP, VCF1, VCF2, VCL, VCP, VCPIP1, VCPKMT, VDAC2, VDAC3, VEGFA, VEZF1, VEZT, VGF, VHL, VIM, VIPAS39, VIRMA, VMA12, VMA22,
VMAC, VMP1, VOPP1, VPS16, VPS25, VPS28, VPS29, VPS33A, VPS33B, VPS35, VPS35L, VPS37A, VPS41, VPS45, VPS4B, VPS50, VPS53, VPS72, VPS9D1, VRK1, VRK2, VRK3, VSNL1, VTA1, VTI1A,
VTI1B, VTN, VTRNA1-1, VTRNA1-2, VTRNA1-3, VWA5A, WARS1, WARS2, WASF1, WASF2, WASH2P, WASH3P, WASH5P, WASH7P, WASHC1, WASHC2A, WASHC2C, WASHC3, WASHC4, WASHC5, WASL, WBP1, WBP11, WBP1L, WBP2,
WBP4, WDFY1, WDHD1, WDPCP, WDR11, WDR12, WDR13, WDR19, WDR24, WDR25, WDR27, WDR31, WDR33, WDR35, WDR36, WDR37, WDR4, WDR41, WDR43, WDR44, WDR45B, WDR47, WDR48, WDR5, WDR55,
WDR59, WDR5B, WDR6, WDR62, WDR7, WDR70, WDR73, WDR74, WDR75, WDR77, WDR81, WDR83, WDR83OS, WDR87, WDR89, WHAMMP2, WHAMMP3, WIPI2, WLS, WNK1, WNK3, WNT10B, WRAP53, WRAP73, WRN,
WRNIP1, WSB1, WTAP, WTIP, WWOX, WWTR1-AS1, XKR9, XPC, XPO1, XPO6, XPOT, XRCC2, XRCC5, XRN1, XRN2, XRRA1, XTBD1, XXYLT1, YAP1, YARS1, YBEY, YBX1, YEATS4, YIF1B, YIPF2,
YIPF3, YIPF6, YJU2, YLPM1, YME1L1, YOD1, YPEL3, YPEL5, YTHDF2, YWHAE, YWHAG, YWHAQ, YWHAZ, YY1, YY1AP1, ZBED11, ZBED4, ZBED5, ZBED8L, ZBTB1, ZBTB10, ZBTB11, ZBTB2, ZBTB20, ZBTB25,
ZBTB26, ZBTB37, ZBTB4, ZBTB41, ZBTB42, ZBTB45, ZBTB5, ZBTB6, ZBTB7B, ZC3H10, ZC3H12A, ZC3H15, ZC3H3, ZC3H4, ZC3H6, ZC3HAV1L, ZC3HC1, ZCCHC14, ZCCHC3, ZCCHC4, ZCCHC7, ZCCHC8, ZCCHC9, ZCWPW1, ZDHHC1,
ZDHHC17, ZDHHC24, ZDHHC4, ZDHHC5, ZDHHC6, ZDHHC7, ZER1, ZFAND2A, ZFAND2B, ZFAND5, ZFAS1, ZFAT, ZFC3H1, ZFHX2, ZFP14, ZFP2, ZFP3, ZFP30, ZFP36, ZFP36L1, ZFP36L2, ZFP41, ZFP64, ZFP91, ZFP91-CNTF,
ZFPL1, ZFR2, ZFTRAF1, ZFYVE1, ZFYVE19, ZFYVE27, ZFYVE9, ZGPAT, ZGRF1, ZHX1, ZHX1-C8orf76, ZIC5, ZKSCAN1, ZKSCAN2, ZKSCAN3, ZKSCAN4, ZKSCAN5, ZKSCAN7, ZKSCAN8, ZMAT2, ZMAT5, ZMIZ1, ZMPSTE24, ZMYM2, ZMYM3,
ZMYM5, ZMYM6, ZMYND11, ZMYND12, ZNF10, ZNF112, ZNF12, ZNF124, ZNF133, ZNF136, ZNF140, ZNF141, ZNF142, ZNF143, ZNF146, ZNF155, ZNF165, ZNF17, ZNF174, ZNF175, ZNF18, ZNF180, ZNF181, ZNF189, ZNF195,
ZNF197, ZNF2, ZNF200, ZNF202, ZNF211, ZNF212, ZNF219, ZNF221, ZNF223, ZNF224, ZNF225, ZNF226, ZNF227, ZNF23, ZNF230, ZNF236, ZNF24, ZNF248, ZNF250, ZNF251, ZNF252P, ZNF252P-AS1, ZNF26, ZNF260, ZNF263,
ZNF268, ZNF271P, ZNF274, ZNF276, ZNF282, ZNF286A, ZNF286B, ZNF292, ZNF3, ZNF30, ZNF300, ZNF302, ZNF304, ZNF317, ZNF32, ZNF331, ZNF335, ZNF337, ZNF33B, ZNF34, ZNF341, ZNF345, ZNF346, ZNF350, ZNF354A,
ZNF354C, ZNF367, ZNF37A, ZNF384, ZNF394, ZNF397, ZNF398, ZNF408, ZNF41, ZNF410, ZNF414, ZNF416, ZNF417, ZNF418, ZNF420, ZNF425, ZNF440, ZNF443, ZNF444, ZNF446, ZNF45, ZNF451, ZNF460, ZNF461, ZNF468,
ZNF473, ZNF490, ZNF497, ZNF500, ZNF502, ZNF503, ZNF503-AS1, ZNF503-AS2, ZNF511, ZNF512B, ZNF513, ZNF517, ZNF518A, ZNF524, ZNF525, ZNF526, ZNF527, ZNF546, ZNF547, ZNF548, ZNF551, ZNF552, ZNF554, ZNF559, ZNF559-ZNF177,
ZNF565, ZNF566, ZNF567, ZNF568, ZNF569, ZNF570, ZNF573, ZNF575, ZNF576, ZNF577, ZNF578, ZNF579, ZNF580, ZNF581, ZNF582, ZNF584, ZNF585A, ZNF586, ZNF587, ZNF589, ZNF594, ZNF595, ZNF596, ZNF597, ZNF598,
ZNF599, ZNF605, ZNF611, ZNF613, ZNF614, ZNF621, ZNF622, ZNF623, ZNF628, ZNF629, ZNF638, ZNF639, ZNF646, ZNF652, ZNF653, ZNF655, ZNF668, ZNF669, ZNF687, ZNF689, ZNF691, ZNF696, ZNF697, ZNF7, ZNF700,
ZNF701, ZNF702P, ZNF705A, ZNF706, ZNF707, ZNF717, ZNF718, ZNF740, ZNF750, ZNF75A, ZNF76, ZNF764, ZNF767P, ZNF768, ZNF770, ZNF773, ZNF777, ZNF783, ZNF785, ZNF786, ZNF787, ZNF789, ZNF79, ZNF790, ZNF791,
ZNF793, ZNF799, ZNF8, ZNF800, ZNF805, ZNF81, ZNF827, ZNF829, ZNF830, ZNF837, ZNF839, ZNF84, ZNF850, ZNF862, ZNF879, ZNF880, ZNF91, ZNF92, ZNFX1, ZNG1A, ZNG1B, ZNG1C, ZNG1E, ZNG1F, ZNHIT1,
ZNHIT2, ZNHIT3, ZNHIT6, ZNRD2, ZRANB2, ZRANB3, ZSCAN12, ZSCAN16, ZSCAN22, ZSCAN25, ZSCAN30, ZSCAN32, ZSCAN9, ZSWIM3, ZSWIM6, ZSWIM7, ZSWIM8, ZW10, ZWILCH, ZYG11A, ZYX, ZZEF1, ZZZ3
